# Baller-Gerold syndrome

Organism: Mus musculus
Source: Alliance of Genome Resources disease annotations
Evidence codes: IEA electronic annotation; TAS traceable author statement

A synostosis characterized by coronal craniosynostosis, short stature, and aplasia or hypoplasia of the radial bone.

Associated genes (1):
- Recql4 (RecQ protein-like 4): implicated, TAS (Recql4<tm1.1Brle>) PMID:25556649 | implicated via orthology, IEA based on RECQL4 (Hsa)

Identifier: DOID:0050654
Synonyms: BGS; craniosynostosis-radial aplasia syndrome; craniosynostosis with radial defects
Parent terms: is a syndrome; is a craniosynostosis
